Compound: cacodylic acid
Species: Homo sapiens
Database: DSigDB
Evidence: PubChem bioassay activity

Targets (2):
- UHRF1 (ubiquitin like with PHD and ring finger domains 1)
- HSPB1 (heat shock protein family B (small) member 1): Ratio Potency (uM) 57.0904 uM
